Organism: Mus musculus
Source: Gene Ontology annotations
Aspect: biological process
Evidence codes: IBA biological aspect of ancestor; IDA direct assay; IEA electronic annotation; IMP mutant phenotype; ISO sequence orthology; ISS sequence or structural similarity

Genes annotated directly (13):
- Gramd1a (GRAM domain containing 1A): involved in, IDA PMID:30220461; IEA
- Gramd1b (GRAM domain containing 1B): involved in, IDA PMID:30220461; IEA
- Gramd1c (GRAM domain containing 1C): involved in, IDA PMID:30220461; IEA
- Npc1: involved in, ISS; IEA; ISO
- Npc2: acts upstream of or within, ISO | involved in, IMP PMID:17018531; IEA; IBA; ISO
- Osbp (oxysterol binding protein): involved in, ISS; IEA; ISO
- Osbpl2 (oxysterol binding protein-like 2): involved in, ISS; IEA; ISO
- Relch (RAB11 binding and LisH domain, coiled-coil and HEAT repeat containing): involved in, IEA; ISS; IBA; ISO
- Scp2 (sterol carrier protein 2, liver): involved in, ISO; ISS
- Snord60 (small nucleolar RNA, C/D box 60): acts upstream of or within, IMP PMID:24174535
- Star (steroidogenic acute regulatory protein): involved in, ISS; IBA; IEA; ISO
- Stard4 (StAR related lipid transfer domain containing 4): involved in, IEA; IBA; ISO
- Tspo2 (translocator protein 2): involved in, IMP PMID:32358067

Genes annotated directly: involved in, IEA; ISO (4):
- Vps4a (vacuolar protein sorting 4A)
- Serac1 (serine active site containing 1)
- Abca1 (ATP-binding cassette, sub-family A member 1)
- Abcg1 (ATP binding cassette subfamily G member 1)

Further genes annotated to more specific terms (15):
Lrp6 Rilp Vps52 Dctn1 Vps54 Ldlrap1 Ldlr Syt7 Tpcn2 Rab7 Vps51 Pip4k2a Osbpl1a Arl8b Vps53

GO term: intracellular cholesterol transport
The directed movement of cholesterol, cholest-5-en-3-beta-ol, within cells.
Identifier: GO:0032367
Parent terms: is a cholesterol transport; is a intracellular sterol transport
Child terms with annotated genes: receptor-mediated endocytosis involved in cholesterol transport (3); vesicle-mediated cholesterol transport (8); lysosome to ER cholesterol transport (7)
